Organism: Bos taurus
Source: Gene Ontology annotations
Aspect: molecular function
Evidence codes: IBA biological aspect of ancestor; IEA electronic annotation

Genes annotated directly (5):
- PARK7 (Parkinsonism associated deglycase): enables, IEA
- SNCB (synuclein beta): enables, IBA
- ATP7A (ATPase copper transporting alpha): enables, IEA
- SNCA (synuclein alpha): enables, IEA; IBA
- SNCG (synuclein gamma): enables, IBA

GO term: cuprous ion binding
Binding to a cuprous ion, copper(1+).
Identifier: GO:1903136
Synonyms: copper(1+) binding; Cu(+) binding; Cu(I) binding
Parent terms: is a copper ion binding
